microRNA set: response to food (GO:0032094)
Species: Rattus norvegicus
Database: miEAA, GO Annotations indirect mature

microRNAs (12):
- rno-let-7d-5p
- rno-miR-1-3p
- rno-miR-103-3p
- rno-miR-107-3p
- rno-miR-10b-5p
- rno-miR-124-3p
- rno-miR-134-5p
- rno-miR-19b-3p
- rno-miR-206-3p
- rno-miR-27a-5p
- rno-miR-30c-1-3p
- rno-miR-376b-5p
